Phenotype: abnormal esophageal epithelium morphology
Species: Mus musculus
Database: Mouse Genome Informatics, Mammalian Phenotype annotations of single-gene genotypes
Description: any structural anomaly of the epithelial layer that lines the luminal space of the esophagus
Identifier: MP:0000468
Synonyms: abnormal oesophageal epithelium morphology
Parent terms: is a abnormal esophagus morphology
Child terms with annotated genes: esophageal epithelium hyperplasia (5); abnormal esophageal squamous epithelium morphology (4)

Genes whose perturbation gives this phenotype (10):
- Egfr (epidermal growth factor receptor): Egfr<tm1Mag>/Egfr<tm1Mag> PMID:7618084
- Itgb4 (integrin beta 4): Itgb4<tm1Fgg>/Itgb4<tm1Fgg> PMID:9670011; Itgb4<tm1Efu>/Itgb4<tm1Efu> PMID:8707838
- Kdf1 (keratinocyte differentiation factor 1): Kdf1<shd>/Kdf1<shd> PMID:24075906
- Keap1 (kelch-like ECH-associated protein 1): Keap1<tm1Mym>/Keap1<tm1Mym> PMID:14517554
- Krt13 (keratin 13): Krt13<em1Hcha>/Krt13<em1Hcha> PMID:32758484
- Krt4 (keratin 4): Krt4<tm1Rak>/Krt4<tm1Rak> PMID:9727004
- Krt5 (keratin 5): Krt5<tm1Tmm>/Krt5<tm1Tmm> PMID:11408584
- Sharpin (SHANK-associated RH domain interacting protein): Sharpin<cpdm>/Sharpin<cpdm> PMID:8362989
- Slc4a2 (solute carrier family 4 (anion exchanger), member 2): Slc4a2<tm1Ges>/Slc4a2<tm1Ges> PMID:15123620
- Trp63 (transformation related protein 63): Trp63<tm1Fmc>/Trp63<tm1Fmc> PMID:10227294; Trp63<tm1.1Elrf>/Trp63<tm1.1Elrf> PMID:19570515; Trp63<tm1.1(cre)Ssig>/Trp63<tm1.1(cre)Ssig> PMID:23620512

Further genes annotated to more specific terms (7):
- Atp2a2 (ATPase, Ca++ transporting, cardiac muscle, slow twitch 2)
- Fzd4 (frizzled class receptor 4)
- Krt15 (keratin 15)
- Lmna (lamin A)
- Rab25 (RAB25, member RAS oncogene family)
- Slc9a3 (solute carrier family 9 (sodium/hydrogen exchanger), member 3)
- Sox2 (SRY (sex determining region Y)-box 2)
